Curated Gene Ontology annotations of one organism
Evidence codes: ISS sequence or structural similarity

DNA binding, bending (molecular function, GO:0008301)
- N323_05408 (High mobility group protein B2): enables, ISS

DNA-binding transcription factor binding (molecular function, GO:0140297)
- N323_10819 (c-SKI SMAD4-binding domain-containing protein): enables, ISS

G protein-coupled photoreceptor activity (molecular function, GO:0008020)
- N323_07362 (G-protein coupled receptors family 1 profile domain-containing protein): enables, ISS

G protein-coupled receptor activity (molecular function, GO:0004930)
- N323_04639 (G-protein coupled receptors family 1 profile domain-containing protein): enables, ISS

calcium ion binding (molecular function, GO:0005509)
- N323_03052 (Troponin C, slow skeletal and cardiac muscles): enables, ISS

carbon monoxide binding (molecular function, GO:0070025)
- N323_02585 (Myoglobin): enables, ISS

four-way junction DNA binding (molecular function, GO:0000400)
- N323_05408: enables, ISS

oxygen binding (molecular function, GO:0019825)
- N323_02585: enables, ISS

peptide hormone binding (molecular function, GO:0017046)
- N323_04639: enables, ISS

phosphatidylinositol-4,5-bisphosphate phospholipase C activity (molecular function, GO:0004435)
- N323_12200 (Phosphoinositide phospholipase C): enables, ISS

protein domain specific binding (molecular function, GO:0019904)
- N323_10819: enables, ISS

protein homodimerization activity (molecular function, GO:0042803)
- N323_09515 (Rhodopsin): enables, ISS
- N323_10819: enables, ISS

sequence-specific DNA binding (molecular function, GO:0043565)
- N323_10819: enables, ISS

transmembrane signaling receptor activity (molecular function, GO:0004888)
- N323_04639: enables, ISS

axon (cellular component, GO:0030424)
- N323_07748 (Neuronal acetylcholine receptor subunit alpha-7): located in, ISS (part of midbrain; part of diencephalic nucleus; part of neuropil)
- N323_07362: located in, ISS

brush border (cellular component, GO:0005903)
- N323_01435 (Vinculin): located in, ISS

cell body (cellular component, GO:0044297)
- N323_12707 (Actin, aortic smooth muscle): located in, ISS (part of mesenchymal stem cell)

cell leading edge (cellular component, GO:0031252)
- N323_09087 (Cysteine and glycine-rich protein 1): located in, ISS

cytoplasm (cellular component, GO:0005737)
- N323_04470 (Aquaporin-5): located in, ISS (part of crypt of Lieberkuhn of jejunum)
- N323_02585: located in, ISS (part of pigmented layer of retina; part of outer plexiform layer of retina; part of retinal ganglion cell; part of camera-type eye photoreceptor cell)
- N323_09087: located in, ISS
- N323_05408: located in, ISS
- N323_04971 (Eukaryotic translation initiation factor 2 subunit 1): located in, ISS
- N323_07748: located in, ISS (part of midbrain; part of diencephalic nucleus; part of neuropil)
- N323_12707: located in, ISS (part of mesenchymal stem cell)

dendrite (cellular component, GO:0030425)
- N323_07748: located in, ISS (part of midbrain; part of diencephalic nucleus; part of neuropil)

extracellular region (cellular component, GO:0005576)
- N323_05408: located in, ISS
- N323_03036 (Thyroglobulin type-1 domain-containing protein): located in, ISS

filopodium (cellular component, GO:0030175)
- N323_12707: located in, ISS (part of mesenchymal stem cell)

focal adhesion (cellular component, GO:0005925)
- N323_09087: located in, ISS

inner dense plaque of desmosome (cellular component, GO:0090637)
- N323_01435: located in, ISS

lamellipodium (cellular component, GO:0030027)
- N323_12707: located in, ISS (part of mesenchymal stem cell)

nucleus (cellular component, GO:0005634)
- N323_05408: located in, ISS
- N323_10819: located in, ISS

outer dense plaque of desmosome (cellular component, GO:0090636)
- N323_01435: located in, ISS

perikaryon (cellular component, GO:0043204)
- N323_07748: located in, ISS (part of midbrain; part of diencephalic nucleus; part of neuropil)
- N323_07362: located in, ISS

photoreceptor outer segment (cellular component, GO:0001750)
- N323_09515: located in, ISS (part of retina)

plasma membrane (cellular component, GO:0005886)
- N323_01435: located in, ISS
- N323_04117 (protein kinase C): located in, ISS
- N323_04639: located in, ISS

stress fiber (cellular component, GO:0001725)
- N323_09087: located in, ISS

terminal web (cellular component, GO:1990357)
- N323_01435: located in, ISS

transcription regulator complex (cellular component, GO:0005667)
- N323_10819: part of, ISS

zonula adherens (cellular component, GO:0005915)
- N323_01435: located in, ISS

DNA geometric change (biological process, GO:0032392)
- N323_05408: involved in, ISS

absorption of visible light (biological process, GO:0016038)
- N323_05932 (Rhodopsin): involved in, ISS

calcium-mediated signaling (biological process, GO:0019722)
- N323_04639: involved in, ISS

cellular response to light stimulus (biological process, GO:0071482)
- N323_07362: involved in, ISS

defense response to Gram-negative bacterium (biological process, GO:0050829)
- N323_05408: involved in, ISS

defense response to Gram-positive bacterium (biological process, GO:0050830)
- N323_05408: involved in, ISS

inflammatory response to antigenic stimulus (biological process, GO:0002437)
- N323_05408: involved in, ISS

light absorption (biological process, GO:0016037)
- N323_09515: involved in, ISS
- N323_05932: involved in, ISS

mesenchyme migration (biological process, GO:0090131)
- N323_12707: involved in, ISS

negative regulation of DNA-templated transcription (biological process, GO:0045892)
- N323_10819: involved in, ISS

negative regulation of appetite (biological process, GO:0032099)
- N323_06886 (Glucagon / GIP / secretin / VIP family domain-containing protein): involved in, ISS

negative regulation of gene expression (biological process, GO:0010629)
- N323_07433 (Hepatocyte growth factor): involved in, ISS (occurs in skeletal muscle satellite cell); involved in, ISS

negative regulation of satellite cell differentiation (biological process, GO:1902725)
- N323_07433: involved in, ISS
- N323_05988 (Glypican-1): involved in, ISS

negative regulation of skeletal muscle satellite cell proliferation (biological process, GO:1902723)
- N323_05988: involved in, ISS

phototransduction, visible light (biological process, GO:0007603)
- N323_07362: involved in, ISS

positive regulation of gene expression (biological process, GO:0010628)
- N323_07433: involved in, ISS (occurs in skeletal muscle satellite cell); involved in, ISS
- N323_12707: involved in, ISS (has input UniProtKB:E1C3A6)

positive regulation of protein phosphorylation (biological process, GO:0001934)
- N323_07433: involved in, ISS (occurs in skeletal muscle satellite cell)

positive regulation of skeletal muscle satellite cell differentiation (biological process, GO:1902726)
- N323_05988: involved in, ISS

positive regulation of skeletal muscle satellite cell proliferation (biological process, GO:1902724)
- N323_07433: involved in, ISS
- N323_05988: involved in, ISS

protein homotrimerization (biological process, GO:0070207)
- N323_09515: involved in, ISS

response to lipopolysaccharide (biological process, GO:0032496)
- N323_05408: involved in, ISS

Organism: Cathartes aura
